Organism: Drosophila melanogaster
Source: Alliance of Genome Resources disease annotations
Evidence codes: IEA electronic annotation

Associated genes (1):
- Kank (kank): implicated via orthology, IEA based on KANK2 (Hsa)

Disease: palmoplantar keratoderma and woolly hair
A nonepidermolytic palmoplantar keratoderma characterized by striate palmoplantar keratoderma, sparse and woolly hair, leukonychia, and the absence of cardiomyopathy symptoms or findings on echocardiography and electrocardiogram that has material basis in homozygous mutation in the KANK2 gene on chromosome 19p13.2.
Identifier: DOID:0070554
Synonyms: keratoderma with woolly hair type IV; PPKWH; SFWHS; Skin Fragility-Woolly Hair Syndrome; woolly hair-palmoplantar keratoderma syndrome type 4
Parent terms: is a nonepidermolytic palmoplantar keratoderma; is a autosomal recessive disease; is a familial woolly hair syndrome
